microRNA set: peritonitis
Species: Mus musculus
Database: miEAA, MNDR mature

microRNAs (4):
- mmu-miR-146b-5p
- mmu-miR-208a-3p
- mmu-miR-219a-5p
- mmu-miR-21a-5p
